Organism: Homo sapiens
Source: Human Phenotype Ontology gene annotations

Genes with this phenotype in their diseases (9):
- DKK1 (dickkopf Wnt signaling pathway inhibitor 1): Arnold-Chiari malformation type I (ORPHA:268882, very frequent)
- GDF3 (growth differentiation factor 3): Isolated Klippel-Feil syndrome (ORPHA:2345, frequent)
- GDF6 (growth differentiation factor 6): Isolated Klippel-Feil syndrome (ORPHA:2345, frequent)
- HMBS (hydroxymethylbilane synthase): Acute intermittent porphyria (ORPHA:79276, frequent)
- HTRA1 (HtrA serine peptidase 1): Cerebral autosomal recessive arteriopathy-subcortical infarcts-leukoencephalopathy (ORPHA:199354, occasional)
- LRP6 (LDL receptor related protein 6): autosomal dominant osteopetrosis 4 (OMIM:621449, 1/1)
- MEOX1 (mesenchyme homeobox 1): Isolated Klippel-Feil syndrome (ORPHA:2345, frequent)
- RASA1 (RAS p21 protein activator 1): Parkes Weber syndrome (ORPHA:90307, occasional)
- TONSL (tonsoku like, DNA repair protein): SPONASTRIME dysplasia (ORPHA:93357, occasional)

Phenotype: Neck pain
An unpleasant sensation characterized by physical discomfort (such as pricking, throbbing, or aching) localized to the neck.
Identifier: HP:0030833
Parent terms: is a Pain in head and neck region
